Organism: Homo sapiens
Source: miEAA, GO Annotations indirect mature

microRNAs (182):
hsa-let-7a-5p, hsa-let-7b-5p, hsa-let-7c-5p, hsa-let-7d-5p, hsa-let-7e-5p, hsa-let-7f-5p, hsa-let-7g-5p, hsa-let-7i-5p, hsa-miR-1-3p, hsa-miR-103a-3p, hsa-miR-107, hsa-miR-1182, hsa-miR-1207-5p, hsa-miR-1226-3p, hsa-miR-1231, hsa-miR-1237-3p, hsa-miR-1251-5p, hsa-miR-1255a, hsa-miR-1255b-5p, hsa-miR-125a-3p, hsa-miR-1266-5p, hsa-miR-1275, hsa-miR-1279, hsa-miR-129-5p, hsa-miR-1294,
hsa-miR-1296-3p, hsa-miR-1304-5p, hsa-miR-130b-5p, hsa-miR-1324, hsa-miR-134-3p, hsa-miR-136-5p, hsa-miR-138-5p, hsa-miR-143-3p, hsa-miR-145-3p, hsa-miR-149-5p, hsa-miR-150-5p, hsa-miR-181a-5p, hsa-miR-1827, hsa-miR-186-5p, hsa-miR-18a-3p, hsa-miR-1914-5p, hsa-miR-193a-3p, hsa-miR-193b-3p, hsa-miR-193b-5p, hsa-miR-194-5p, hsa-miR-196a-5p, hsa-miR-197-3p, hsa-miR-202-3p, hsa-miR-203a-3p, hsa-miR-204-3p,
hsa-miR-219a-1-3p, hsa-miR-222-3p, hsa-miR-24-3p, hsa-miR-26b-5p, hsa-miR-27a-5p, hsa-miR-29a-3p, hsa-miR-29a-5p, hsa-miR-3064-5p, hsa-miR-3120-5p, hsa-miR-3154, hsa-miR-3156-3p, hsa-miR-3157-5p, hsa-miR-3161, hsa-miR-3166, hsa-miR-3170, hsa-miR-3179, hsa-miR-3184-5p, hsa-miR-3192-3p, hsa-miR-3192-5p, hsa-miR-324-5p, hsa-miR-331-5p, hsa-miR-335-5p, hsa-miR-346, hsa-miR-34a-5p, hsa-miR-34c-5p,
hsa-miR-3529-5p, hsa-miR-3605-5p, hsa-miR-3620-3p, hsa-miR-3682-3p, hsa-miR-379-5p, hsa-miR-3920, hsa-miR-3927-3p, hsa-miR-3934-3p, hsa-miR-3934-5p, hsa-miR-3936, hsa-miR-3945, hsa-miR-3976, hsa-miR-422a, hsa-miR-423-5p, hsa-miR-4253, hsa-miR-4265, hsa-miR-4268, hsa-miR-4288, hsa-miR-4296, hsa-miR-4301, hsa-miR-4314, hsa-miR-4322, hsa-miR-4323, hsa-miR-433-3p, hsa-miR-4421,
hsa-miR-4447, hsa-miR-4448, hsa-miR-4451, hsa-miR-4458, hsa-miR-4472, hsa-miR-4481, hsa-miR-449a, hsa-miR-449b-5p, hsa-miR-4500, hsa-miR-4525, hsa-miR-4645-5p, hsa-miR-4646-5p, hsa-miR-4650-3p, hsa-miR-4651, hsa-miR-4665-5p, hsa-miR-4673, hsa-miR-4676-5p, hsa-miR-4678, hsa-miR-4688, hsa-miR-4693-3p, hsa-miR-4710, hsa-miR-4712-3p, hsa-miR-4723-5p, hsa-miR-4733-3p, hsa-miR-4745-5p,
hsa-miR-4758-3p, hsa-miR-4762-3p, hsa-miR-4770, hsa-miR-4786-3p, hsa-miR-484, hsa-miR-486-3p, hsa-miR-498-5p, hsa-miR-501-5p, hsa-miR-5010-5p, hsa-miR-512-5p, hsa-miR-517-5p, hsa-miR-532-3p, hsa-miR-532-5p, hsa-miR-5681b, hsa-miR-5694, hsa-miR-5698, hsa-miR-5699-3p, hsa-miR-575, hsa-miR-596, hsa-miR-608, hsa-miR-6088, hsa-miR-615-3p, hsa-miR-619-5p, hsa-miR-625-5p, hsa-miR-632,
hsa-miR-6506-5p, hsa-miR-6740-3p, hsa-miR-6743-5p, hsa-miR-6748-3p, hsa-miR-6749-3p, hsa-miR-6760-3p, hsa-miR-6765-5p, hsa-miR-6772-3p, hsa-miR-6776-3p, hsa-miR-6780b-3p, hsa-miR-6782-5p, hsa-miR-6825-5p, hsa-miR-6831-5p, hsa-miR-6832-5p, hsa-miR-6854-5p, hsa-miR-6855-5p, hsa-miR-6862-5p, hsa-miR-6868-3p, hsa-miR-6870-5p, hsa-miR-6890-5p, hsa-miR-7106-5p, hsa-miR-7111-5p, hsa-miR-7112-3p, hsa-miR-744-5p, hsa-miR-759,
hsa-miR-764, hsa-miR-765, hsa-miR-7855-5p, hsa-miR-885-3p, hsa-miR-942-5p, hsa-miR-98-5p, hsa-miR-99a-5p

microRNA set: DNA biosynthetic process (GO:0071897)
